Organism: Homo sapiens
Source: Enrichr library Rare Diseases AutoRIF Gene Lists
Set type: genes associated with a disease
Resource: https://amp.pharm.mssm.edu/geneshot/

Genes (241):
ABL1, ABO, ACD, ADA, ADAMTS13, ADAMTS4, ADAR, ADRA2A, AFDN, AIF1, AIP, AIRE, APC, APOE, APP, ARC, ARG1, ARVCF, ARX, ASCL1, ASL, ASPA, ATM, ATR, ATRX,
BHLHA9, BID, BPI, C2, C3, CA1, CA2, CA3, CA4, CALB2, CAMTA2, CASP3, CASP6, CBR3, CCDC85C, CCL17, CCL27, CD4, CD68, CDA, CDK1, CDK5, CDKN1C, CEL, CHRNA7,
CIC, CLU, CNTF, COIL, COL18A1, COL4A5, COMT, CRK, CTBS, CTH, CTRL, CTSG, CUL4B, CYFIP2, CYP11B1, CYP11B2, CYP21A2, CYP3A4, CYP3A5, DBH, DCLK1, DCLK2, DCX, DKC1, DOP1B,
DPH1, DYNC1H1, ECD, EIF3E, EIF4A3, ELL, EMG1, EML1, EOMES, EPM2A, ETV6, F2, F3, FAS, FAT4, FER, FGFR1, FIP1L1, FKBP6, FLNA, FMR1, FOS, FOSB, GAL, GAN,
GFAP, GHRH, GPI, GTF2I, HLA-A, HLA-DRB1, HNRNPA2B1, HP, HTT, IGF1, IGF1R, IGF2, IGF2R, IKBKB, IKBKG, IL17C, IL5, ILF3, INSM2, KCNJ5, KIF2A, KIF5C, KIT, KY, LARP7,
LAT2, LIMK1, LMNA, LOX, M6PR, MAL, MANEA, MAP2, MAPRE1, MARCO, MCC, MCM4, MESP1, MLN, MSC, MSN, MSTN, MTR, MUC5AC, MYC, NAPB, NCOA2, NDE1, NDEL1, NGF,
NKX2-2, NLRP5, NPHS2, NSD1, NSF, NTS, OCRL, OLAH, PAFAH1B1, PAIP1, PAK3, PALM, PAX6, PAX8, PCDH19, PDCD1, PDGFRA, PDGFRB, PEX5, PHOX2A, PIP, PML, POLE, POLI, POMC,
POMGNT1, PRKACA, PRKAR1A, PRKN, PRL, PRNP, PROKR2, PSD, PTER, PTGER3, PTGS1, PTGS2, PTPN2, PTPN22, RAD50, RAD51, RARA, RBM4, RELN, RHO, RHOA, RNF34, RP1, RPL10, S100A1,
SARS1, SCD, SCT, SLC16A2, SLC38A2, SLC6A4, SLC7A8, SMPD1, SOD1, SP8, SP9, SRC, SRPX2, SRY, SSB, TCF4, TEC, TF, TG, TLE5, TLR4, TNF, TNIP1, TPM3, TPO,
TPP1, TRARG1, TRH, TRPM2, TRPV1, TSC1, TSC2, TSHZ1, TST, TUBA1A, TUBB2B, UBE3A, VLDLR, WDR62, WNT1, YWHAE

Set: Double cortex syndrome
